Gene set: POMIFERIN
Species: Homo sapiens
Database: Harmonizome dataset DGIdb Drug Targets 2026
Link: https://dgidb.org/results?searchType=drug&searchTerms=POMIFERIN
Set type: drug
Association: protein-drug associations by data aggregation and curation
Measurement: association by data aggregation

Genes (9):
HSP90AA1, ALOX15, SMAD3, IDH1, CYP2C9, MAPT, KDM4A, CYP2C19, GMNN
